# homeostatic process

Organism: Canis lupus familiaris
Source: Gene Ontology annotations
Aspect: biological process
Further genes annotated only to more specific terms: 804
Evidence codes: IEA electronic annotation

Any biological process involved in the maintenance of an internal steady state. Homeostasis allows cells and organisms to maintain stable internal conditions despite varying external conditions.

Genes annotated directly (3):
- APPL2 (adaptor protein, phosphotyrosine interacting with PH domain and leucine zipper 2): involved in, IEA
- ATP6V0D1 (ATPase H+ transporting V0 subunit d1): involved in, IEA
- ATP6V1A (ATPase H+ transporting V1 subunit A): involved in, IEA

Identifier: GO:0042592
Synonyms: homeostasis
Parent terms: is a biological_process
Child terms with annotated genes: cellular homeostasis (458); multicellular organismal-level homeostasis (213); chemical homeostasis (549)
